Organism: Rattus norvegicus
Source: Rat Genome Database Pathway Ontology annotations
Evidence codes: ISO sequence orthology

Genes annotated directly (4):
- Egf (epidermal growth factor): ISO PMID:19506583
- Egfr (epidermal growth factor receptor): ISO PMID:19506583; ISO PMID:20519133; ISO PMID:20951313
- Erbb2 (erb-b2 receptor tyrosine kinase 2): ISO PMID:19078924; ISO PMID:21277552
- Tgfa (transforming growth factor alpha): ISO PMID:19506583

Pathway: altered epidermal growth factor/neuregulin signaling pathway
An epidermal growth factor/neuregulin signaling pathway that deviates from what its normal course should be. Deregulation of the pathway, mostly as upregulation due to the increased expression or amplification of ligands and/or receptors, or mutations leading to such increases, has been linked to numerous forms of cancer, such as pancreatic, lung, endometrial and breast.
Identifier: PW:0000775
Parent terms: is a epidermal growth factor/neuregulin signaling pathway; is a altered growth factor signaling pathway
